Organism: Aspergillus nidulans FGSC A4
Source: Gene Ontology annotations
Aspect: molecular function
Evidence codes: IBA biological aspect of ancestor; IEA electronic annotation

Genes annotated directly (1):
- argEF: enables, IBA; IEA

GO term: acetylglutamate kinase activity
Catalysis of the reaction: ATP + N-acetyl-L-glutamate = ADP + N-acetyl-L-glutamate-5-phosphate.
Identifier: GO:0003991
Parent terms: is a kinase activity; is a phosphotransferase activity, carboxyl group as acceptor
